Organism: Homo sapiens
Source: Enrichr library Virus-Host PPI P-HIPSTer 2020
Set type: human proteins that interact, or are predicted to interact, with a virus or viral protein
Resource: http://phipster.org/

Genes (438):
A8MQB9, A8MYG8, ABTB1, ABTB2, ABTB3, ACAP1, ACAP2, ACAP3, ACBD6, ADAP1, AGAP1, AGAP11, AGAP2, AGAP3, AGAP4, AGAP5, AGAP6, AGAP7P, AKT1, ANK1, ANK2, ANK3, ANKAR, ANKDD1A, ANKDD1B,
ANKEF1, ANKFN1, ANKFY1, ANKHD1, ANKIB1, ANKK1, ANKLE1, ANKLE2, ANKMY1, ANKMY2, ANKRA2, ANKRD1, ANKRD10, ANKRD11, ANKRD12, ANKRD13A, ANKRD13B, ANKRD13C, ANKRD16, ANKRD17, ANKRD18A, ANKRD18B, ANKRD19P, ANKRD2, ANKRD20A1,
ANKRD20A2P, ANKRD20A3P, ANKRD20A4P, ANKRD20A5P, ANKRD20A8P, ANKRD22, ANKRD23, ANKRD24, ANKRD26, ANKRD26P1, ANKRD27, ANKRD28, ANKRD29, ANKRD30A, ANKRD30B, ANKRD30BL, ANKRD31, ANKRD33, ANKRD33B, ANKRD34A, ANKRD34B, ANKRD34C, ANKRD35, ANKRD36, ANKRD36B,
ANKRD36C, ANKRD37, ANKRD39, ANKRD40, ANKRD42, ANKRD44, ANKRD46, ANKRD49, ANKRD50, ANKRD52, ANKRD53, ANKRD54, ANKRD55, ANKRD6, ANKRD60, ANKRD61, ANKRD62, ANKRD63, ANKRD65, ANKRD66, ANKRD7, ANKRD9, ANKS1A, ANKS1B, ANKS3,
ANKS4B, ANKS6, ANKZF1, APP, AR, ARAP1, ARAP2, ARAP3, ASAP1, ASAP2, ASAP3, ASB1, ASB10, ASB11, ASB12, ASB13, ASB14, ASB15, ASB16, ASB18, ASB2, ASB3, ASB4, ASB5, ASB6,
ASB7, ASB8, ASB9, ASPG, ASZ1, ATM, AURKA, AURKC, BANK1, BARD1, BCL3, BCOR, BCORL1, BRCA1, CAMK1D, CAMKK1, CAMTA1, CAMTA2, CASKIN1, CASKIN2, CASP1, CASP10, CASP14, CASP2, CASP3,
CASP4, CASP5, CASP7, CASP8, CASP9, CCDC144A, CCDC144BP, CCDC144CP, CCDC87, CDC42BPG, CDK1, CDK11A, CDK11B, CDK2, CDK4, CDK6, CDKL1, CDKL3, CDKN2A, CDKN2B, CDKN2C, CDKN2D, CILK1, CIT, CLIP3,
CLIP4, CLPB, CSNK1A1, CSNK1D, CSNK2A1, CTTNBP2, DAPK1, DAPK3, DCLK1, DCLK3, DDR2, DGKI, DGKZ, DYRK4, DZANK1, EGFR, EHMT1, EHMT2, ELK3, ELK4, EP300, ERBB2, ERBB3, ERBB4, ESPN,
ESPNL, ESR1, ETS2, ETV5, EZR, FANK1, FEM1A, FEM1B, FEM1C, FN1, FYN, GABPA, GABPB1, GABPB2, GATA6, GIT2, GLS, GLS2, GPANK1, GRB2, GRK1, GRK5, GRK6, GSK3B, HACE1,
HECTD1, HIPK4, HSPA4, HSPA5, IBTK, IKBKB, ILK, INVS, IRAK2, ISL1, KALRN, KANK1, KANK2, KANK3, KANK4, KIAA1217, KIDINS220, KRIT1, LATS1, LHX8, LIMS2, LRRK1, LRRK2, MAP3K1, MAP3K13,
MAP3K6, MAP4K1, MAPK1, MAPK13, MAPK14, MAPK3, MAPK4, MAPK6, MAPK8, MAPKAPK3, MAST1, MAST3, MAST4, MELK, MIB1, MIB2, MINK1, MPHOSPH8, MTPN, MYO16, NEK10, NEK4, NFATC1, NFATC2, NFATC3,
NFKB1, NFKB2, NFKBIA, NFKBIB, NFKBID, NFKBIE, NFKBIL1, NFKBIZ, NIM1K, NLK, NOTCH1, NOTCH2, NOTCH3, NOTCH4, NR3C1, NRARP, NUAK1, NUDT12, OSBPL1A, OSTF1, PAK1, PAK3, PDLIM7, PDPK1, PDPK2P,
PHKG1, PHKG2, PIK3AP1, PLA2G6, PLEC, PLK1, PLK2, PLK3, PNCK, POLR1G, POTEA, POTEB, POTEB2, POTEC, POTED, POTEE, POTEF, POTEG, POTEH, POTEI, POTEJ, POTEM, PPP1CA, PPP1CB, PPP1CC,
PPP1R12A, PPP1R12B, PPP1R12C, PPP1R13B, PPP1R13L, PPP1R16A, PPP1R16B, PPP1R27, PPP2CA, PRICKLE1, PRICKLE2, PRKAA1, PRKACA, PRKACB, PRKACG, PRKCA, PRKCD, PRKCE, PRKCH, PRKCI, PRKCQ, PRKG2, PRKX, PRKY, PSKH1,
PSMC1, PSMD10, PSMD4, PTK6, Q5SRD3, Q5T2P9, RAI14, RB1, RBPJ, REL, RELA, RELB, RFXANK, RIPK4, RNASEL, RPS3, RPS6KA4, RPS6KC1, RXRA, S100P, SBK2, SHANK1, SHANK3, SIK1, SIK3,
SLF1, SMAP2, SNCAIP, SOWAHA, SOWAHB, SOWAHC, SOWAHD, SPIC, SQSTM1, SRC, STAT1, STAT3, STK17A, STK24, STK25, STK32A, STK32C, STK33, STK40, STX2, TANC1, TANC2, TAP2, TEX14, TNKS,
TNKS2, TNNI3K, TOM1L2, TONSL, TP53, TRANK1, TRIM28, TRPA1, TRPC1, TRPC4, TRPC5, TRPC6, TRPV2, TRPV5, TRPV6, TUBA1A, TUBA1B, TUBA1C, TUBB, TUBB2A, TUBB2B, TUBB4A, TUBB4B, TUBB6, TUBB8,
UACA, UBC, UBD, USH1G, WTIP, YWHAB, YWHAE, YWHAG, YWHAH, YWHAQ, YWHAZ, ZDHHC13, ZDHHC17

Gene set: Cowpox virus CPXV039 (gene: CPXV039 CDS)
